Gene set: Other specified erythematous conditions
Species: Homo sapiens
Database: Enrichr library PheWeb 2019
Set type: genes mapped to variants associated with a trait
Resource: http://pheweb.sph.umich.edu/

Genes (21):
- AL162389.1
- BEX1 (brain expressed X-linked 1)
- CLMN (calmin)
- CSMD2 (CUB and Sushi multiple domains 2)
- DKK1 (dickkopf Wnt signaling pathway inhibitor 1)
- DNAAF11 (dynein axonemal assembly factor 11)
- EDIL3 (EGF like and discoidin domains 3)
- GORAB (golgin, RAB6 interacting)
- IGHV3-74 (immunoglobulin heavy variable 3-74)
- LINGO2 (leucine rich repeat and Ig domain containing 2)
- LRFN2 (leucine rich repeat and fibronectin type III domain containing 2)
- NXF3 (nuclear RNA export factor 3)
- SH3GL2 (SH3 domain containing GRB2 like 2, endophilin A1)
- TCEAL1 (transcription elongation factor A like 1)
- TCEAL3 (transcription elongation factor A like 3)
- TCEAL7 (transcription elongation factor A like 7)
- TG (thyroglobulin)
- TMEM114 (transmembrane protein 114)
- TOMM20 (translocase of outer mitochondrial membrane 20)
- VAV3 (vav guanine nucleotide exchange factor 3)
- ZBP1 (Z-DNA binding protein 1)
